GO term: condensed chromosome, centromeric region
Species: Canis lupus familiaris
Database: Gene Ontology annotations
Description: The region of a condensed chromosome that includes the centromere and associated proteins, including the kinetochore. In monocentric chromosomes, this region corresponds to a single area of the chromosome, whereas in holocentric chromosomes, it is evenly distributed along the chromosome.
Identifier: GO:0000779
Synonyms: condensed chromosome, centric region
Parent terms: is a chromosome, centromeric region; part of condensed chromosome
Child terms with annotated genes: kinetochore (117)
Aspect: cellular component
Evidence codes: IBA biological aspect of ancestor; IEA electronic annotation

Genes annotated directly: located in, IEA (10):
- REC8 (REC8 meiotic recombination protein)
- PLK1 (polo like kinase 1)
- CENPA (centromere protein A)
- KMT5C (lysine methyltransferase 5C)
- CENPB (centromere protein B)
- CENPE (centromere protein E)
- SGO1 (shugoshin 1)
- SS18L1 (SS18L1 subunit of BAF chromatin remodeling complex)
- CEBPB (CCAAT enhancer binding protein beta)
- CENPC (centromere protein C)

Genes annotated directly: is active in, IBA | located in, IEA (4):
SYCP2L, NCAPD2, SYCP2, NCAPD3

Further genes annotated to more specific terms (110):
KNTC1, CENPS, CHMP4A, NDEL1, A0A8I3RTC5, SGO2, ZNF207, RASSF2, CHMP4C, SPOUT1, DYNLT3, KAT8, AURKC, PSEN1, SKA2, DYNLL1, MEAF6, CENPN, CENPF, LOC119867156, MAD2L1, AFMID, CENPV, CLASP2, TEX14,
LOC612779, LOC102154136, NEK2, SIN3A, WAPL, ZWINT, SUGT1, MAD1L1, CHMP2B, CENPW, DYNC1LI2, INCENP, CENPX, CHMP2A, TP53BP1, NDC80, LOC100684434, BUB1B, CHMP3, NUF2, LOC100684931, PLK2, BIRC5, DYNC1LI1, SKA1,
CDC20, ZW10, KNL1, CENPQ, CENPM, PLK3, TPR, CENPU, MEIKIN, FBXO28, LOC100687713, A0A8I3PE27, NUP37, DSN1, TRAPPC12, CLASP1, HJURP, DYNC1I1, A0A8I3P4A2, PHF2, GPATCH11, BUB1, SPC24, ANAPC16, NUP107,
ZWILCH, A0A8I3P4P5, CENPI, APC, DCTN1, LOC119868017, CENPK, MIS12, NSL1, AURKB, CBX5, NDE1, SMC1A, CHMP7, CENPH, SKA3, CKAP5, AURKA, SPDL1, NUP133, BUB3, KIF2C, CENPO, NUP85, NUP98,
TTK, SPAG5, ZNF276, XPO1, PLK5, CENPT, MTBP, CHMP1A, SPC25, KIF18A
